Organism: Homo sapiens
Source: Harmonizome dataset CCLE Cell Line Gene Mutation Profiles
Set type: cell line
Association: gene-cell line associations by mutation of gene in cell line
Measurement: gene mutation by hybrid capture sequencing

Genes (94):
AAK1, ABL2, ACACA, ADAM17, ADAM18, ADAM28, ADGRG4, APAF1, ARID1A, ASPH, BMP4, BRD2, CACNB2, CDH11, CDK11B, CLTCL1, CREB3L2, CSPP1, DDR2, DYRK3, EIF2AK4, EIF3A, EIF4E, ELAVL1, EML4,
EP300, EPHA6, ERBB3, FANCA, FGFR3, FLI1, FN1, GRIA3, GSDME, GUCY2C, GUCY2F, HDAC2, HIF1A, HSP90B1, IGF1R, ILK, ITPR2, KLK7, LRP6, MAML2, MAML3, MAP3K1, MAP3K14, MAP4K3, MAPKAPK2,
MECOM, MLLT3, MSH3, MSH6, MUSK, MYH11, MYLK, MYLK4, NAV3, NCAM1, NEK3, NEK9, NFIA, NFKB1, NIM1K, NPM1, NR1H2, NR3C1, NRAS, NUAK2, NUP153, PAX3, PIK3C2G, PIK3CA, PMS1,
PRKDC, RAF1, RECQL4, RIF1, ROBO1, RPS6KA5, SMAD7, STK31, TBCK, TEC, TFDP1, TGS1, TP53, TRIM33, TRIO, TRPS1, TTN, UBE3B, VEGFC

Gene list: L363
Multiple myeloma cell line expressing syndecan-1. (BRENDA Tissue and Enzyme Source Ontology, BTO_0003308)
